Organism: Drosophila melanogaster
Source: Alliance of Genome Resources disease annotations
Evidence codes: IEA electronic annotation

Associated genes (4):
- btl (breathless): implicated via orthology, IEA based on FGFR2 (Hsa)
- Pten (Phosphatase and tensin homolog): marker via orthology, IEA based on Pten (Rno)
- Hml (Hemolectin): implicated via orthology, IEA based on Muc5ac (Rno)
- htl (heartless): implicated via orthology, IEA based on FGFR2 (Hsa)

Further genes annotated to more specific terms (251):
Ance-4, CG17124, Nos, Tcs3, Psi, St1, CG4842, eEF2, Adh, CG2993, Lpt, Abl, Jhedup, JhI-21, Eph, CG18746, ct, Xpd, Tes, LRP1, Spn28B, CG33178, CG7497, Kdm4B, arm,
CG7786, ems, Ank, Parp1, Spn55B, Scgalpha, trr, Mad, msn, B-H2, smo, Toll-9, CG5096, Axn, Sod2, nrv1, ldd, nrv2, TrpA1, XRCC1, Cyp18a1, Atpalpha, Ptp36E, PCNA, alpha-Est3,
Ptp99A, CG18814, Ercc1, CG18747, Prosbeta1, nAChRalpha3, Egfr, mnd, CG18745, p53, HDAC1, Kdm5, Hr96, lz, Sh, Tg, PolE1, Cyp304a1, p38a, Gpxl, Vha44, osa, put, Tcs5, spo,
cact, CG3556, Spn42Dc, rdx, Timp, Tcs1, CG4757, nec, Spn88Ea, trp, mre11, hyd, Src42A, CG2641, Rrp40, Stim, Ccn, Pc, Spn47C, CG30016, Med, nan, Ance-5, RNaseX25, GstT2,
smp-30, Ance-3, bi, emb, Rtel1, Drice, Tehao, Apc2, FBXO11, St3, Set2, regucalcin, ci, Spn38F, rl, Ndc80, Stat92E, Spn42Dd, dpp, rictor, mus201, CycD, CalpA, ena, Pvr,
kay, Irp-1A, smal, CG7560, Dcp-1, Decay, phtm, Acer, Pdh, babo, RunxB, shn, Spn53F, Rb97D, CG14073, Mp, E(z), DhpD, CG8353, raskol, ptc, Nup133, CG8349, SecCl, Nup107,
alpha-Est4, CG10086, Spn28Da, Tcs6, Gtpx, Mvl, CatB, SPARC, Apc, Tet, Dcr-1, dco, csw, CG18748, Tl, Ho, Est-P, FucTB, tai, Spn27A, Spn28F, E5, sl, Akr1B, hop,
pyd, Pdp1, Dredd, clt, B-H1, Arpc1, rg, Adhr, Ras85D, tkv, SerT, run, Trpgamma, Pph13, Lztr1, alpha-Est5, fkh, nrv3, AIMP3, Kdm4A, GstT4, Cdk12, Ance-2, CG3999, Ephrin,
Rbp4, GstT1, InR, Cbl, hbn, Lkb1, Utx, Rel, p38b, Sytbeta, Zir, CG1105, Calr, RunxA, foxo, Mgstl, GstT3, Ance, CD98hc, Det, puc, luna, CG8360, Nthl1, mys,
PCNA2, CG5989, Klp67A, Spn43Aa, Daxx, asp, CG33177, Mkk4, Cyp305a1, hh, Rac1, Idua, mt:CoII, Fbp2, spok, tefu, HtrA2, SF2, Cat, Cyp303a1, Rac2, Ddr, wuho, Spn88Eb, Irp-1B,
Spn31A

Disease: stomach disease
A gastrointestinal system disease that is located in the stomach.
Identifier: DOID:76
Synonyms: gastric disease; gastric diseases; gastropathy; stomach diseases; stomach disorder
Parent terms: is a gastrointestinal system disease
Child terms with annotated genes: autoimmune gastritis (3); Zollinger-Ellison syndrome (1); functional gastric disease (3); gastroparesis (1); hiatus hernia (7); gastric outlet obstruction (1); gastritis (11); Cronkhite-Canada syndrome (16); peptic ulcer disease (56); Stomach Neoplasms (185)
